UCH Proteinases R-HSA-5689603
Homo sapiens, Enrichr library Reactome 2022

Set type: genes taking part in a curated pathway
Resource: https://reactome.org/download-data

Genes (95):
PSMB2, H2AC19, PSMA5, BARD1, MCRS1, TGFBR2, H2AC7, PSME2, PSMD11, MBD6, UBB, PSME4, PSMB4, PSMA6, PSMD2, UCHL1, POTEF, H2AC1, PSMC1, KDM1B, NFRKB, PSMA2, UBC, PSMC3, H2AC21,
PSMB10, PSMC2, ASXL1, H2AC14, HCFC1, PSMD14, PSMB6, RPS27A, H2AC4, H2AC25, UBA52, PSMC5, PSMC4, H2AC11, PSME1, PSMB1, FOXK1, PSMD4, OGT, ASXL2, PSMB7, H2AC20, PSMD10, PSMB3, PSMC6,
RUVBL1, H2AC6, YY1, ACTL6A, PSMA3, MBD5, INO80, ACTR5, PSMA1, UCHL5, INO80C, PSMA7, CNKSR3, PSMA8, PSMD12, PSMD7, SEM1, PSMB8, PSMB9, PSMF1, PSMA4, H2AC12, NEDD8, PSMD8, USP15,
PSMB11, TGFBR1, PSMD6, INO80E, PSME3, PSMD3, ACTR8, PSMD13, TFPT, INO80B, FOXK2, UCHL3, SENP8, PSMD5, PSMB5, PSMD9, SMAD7, TGFB1, ADRM1, INO80D
